Organism: Rattus norvegicus
Source: Alliance of Genome Resources disease annotations
Evidence codes: IEA electronic annotation

Associated genes (1):
- Amfr (autocrine motility factor receptor): implicated via orthology, IEA based on AMFR (Hsa)

Disease: hereditary spastic paraplegia 89
A hereditary spastic paraplegia characterized by infantile or early childhood onset of lower limb spasticity that has material basis in homozygous mutation in the AMFR gene on chromosome 16q13.
Identifier: DOID:0070458
Synonyms: autosomal recessive spastic paraplegia 89; SPG89
Parent terms: is a autosomal recessive disease; is a hereditary spastic paraplegia
